Organism: Homo sapiens
Source: Enrichr library PhenGenI Association 2021
Set type: genes mapped to variants associated with a trait
Resource: https://www.ncbi.nlm.nih.gov/gap/phegeni

Genes (73):
- ATRN (attractin)
- MACROD2 (mono-ADP ribosylhydrolase 2)
- CNTN5 (contactin 5)
- SEL1L3 (SEL1L family member 3)
- CDH4 (cadherin 4)
- ST8SIA1 (ST8 alpha-N-acetyl-neuraminide alpha-2,8-sialyltransferase 1)
- MATN1 (matrilin 1)
- SDK2 (sidekick cell adhesion molecule 2)
- ARG1 (arginase 1)
- CKS1BP2 (CDC28 protein kinase regulatory subunit 1B pseudogene 2)
- RPS15AP19 (ribosomal protein S15a pseudogene 19)
- RNF7 (ring finger protein 7)
- SLC24A2 (solute carrier family 24 member 2)
- RPL13AP7 (ribosomal protein L13a pseudogene 7)
- LINC01508 (long independently transcribed non-coding RNA 1508)
- LOC401478 (uncharacterized LOC401478)
- LINC02902 (long independently transcribed non-coding RNA 2902)
- ELOCP20 (elongin C pseudogene 20)
- CELF5 (CUGBP Elav-like family member 5)
- NFIC (nuclear factor I C)
- MTND2P27 (MT-ND2 pseudogene 27)
- LINC00322 (long independently transcribed non-coding RNA 322)
- MTND5P10 (MT-ND5 pseudogene 10)
- EHBP1L1 (EH domain binding protein 1 like 1)
- EEF1A1P20 (eukaryotic translation elongation factor 1 alpha 1 pseudogene 20)
- TLCD4-RWDD3 (TLCD4-RWDD3 readthrough)
- COL13A1 (collagen type XIII alpha 1 chain)
- MERTK (MER proto-oncogene, tyrosine kinase)
- JCAD (junctional cadherin 5 associated)
- LOC400870
- RPL26P34 (ribosomal protein L26 pseudogene 34)
- PNPLA3 (patatin like domain 3, 1-acylglycerol-3-phosphate O-acyltransferase)
- LOC643339 (uncharacterized LOC643339)
- ARIH2P1 (ariadne RBR E3 ubiquitin protein ligase 2 pseudogene 1)
- NGF (nerve growth factor)
- FARP1 (FERM, ARH/RhoGEF and pleckstrin domain protein 1)
- HIPK3 (homeodomain interacting protein kinase 3)
- RNA5SP112 (RNA, 5S ribosomal pseudogene 112)
- SLC9A9 (solute carrier family 9 member A9)
- RPL21P67 (ribosomal protein L21 pseudogene 67)
- ZP4 (zona pellucida glycoprotein 4)
- GLT8D2 (glycosyltransferase 8 domain containing 2)
- MIR548AG2 (microRNA 548ag-2)
- PTPRU (protein tyrosine phosphatase receptor type U)
- FDFT1 (farnesyl-diphosphate farnesyltransferase 1)
- DDX60L (DExD/H-box 60 like)
- RNA5SP166 (RNA, 5S ribosomal pseudogene 166)
- OXTR (oxytocin receptor)
- UBE2V1P1 (UBE2V1 pseudogene 1)
- PCSK5 (proprotein convertase subtilisin/kexin type 5)
- PZP2P (PZP alpha-2-macroglobulin like 2, pseudogene)
- KIAA1549L (KIAA1549 like)
- TBX20 (T-box transcription factor 20)
- TPT1P12 (TPT1 pseudogene 12)
- OTX2P1 (OTX2 pseudogene 1)
- TULP1 (TUB like protein 1)
- CDH2 (cadherin 2)
- RPL29P8 (ribosomal protein L29 pseudogene 8)
- PALLD (palladin, cytoskeletal associated protein)
- MAP1LC3BP1 (microtubule associated protein 1 light chain 3 beta pseudogene 1)
- IRX1P1 (iroquois homeobox 1 pseudogene 1)
- DCLK1 (doublecortin like kinase 1)
- RNA5SP347 (RNA, 5S ribosomal pseudogene 347)
- LOC101928118
- CACNA2D1 (calcium voltage-gated channel auxiliary subunit alpha2delta 1)
- MEMO1P2 (MEMO1 pseudogene 2)
- RNA5SP489 (RNA, 5S ribosomal pseudogene 489)
- MAPRE1P1 (MAPRE1 pseudogene 1)
- ATP5MGP4 (ATP synthase membrane subunit g pseudogene 4)
- LINC00525 (long independently transcribed non-coding RNA 525)
- CRACR2A (calcium release activated channel regulator 2A)
- FAM8A6P (family with sequence similarity 8 member A6, pseudogene)
- HERPUD2 (HERPUD family member 2)

Set: Liver Cirrhosis
